Organism: Mus musculus
Source: Gene Ontology annotations
Aspect: biological process
Evidence codes: IDA direct assay; IGI genetic interaction; IMP mutant phenotype; ISO sequence orthology

Genes annotated directly (3):
- Flna (filamin, alpha): involved in, ISO
- Hdac6 (histone deacetylase 6): acts upstream of or within, IMP PMID:12606581; IMP PMID:16810319; IMP PMID:17785525 | involved in, IDA PMID:19893491; ISO
- Sirt2 (sirtuin 2): acts upstream of or within, IGI with Tada3 PMID:20562830; IGI with Tada2a PMID:20562830; IMP (occurs in preadipocyte) PMID:23126280; IMP (occurs in macrophage) PMID:23502856 | involved in, ISO

GO term: tubulin deacetylation
The removal of an acetyl group from tubulin. An acetyl group is CH3CO-, derived from acetic [ethanoic] acid.
Identifier: GO:0090042
Parent terms: is a protein deacetylation
